Organism: Homo sapiens
Source: Harmonizome dataset Biocarta Pathways
Set type: pathway
Association: protein-pathway associations from curated pathways
Measurement: association by literature curation

Genes (7):
- CYP2E1 (cytochrome P450 family 2 subfamily E member 1)
- MT-CO3 (mitochondrially encoded cytochrome c oxidase III)
- NR1I3 (nuclear receptor subfamily 1 group I member 3)
- CYP1A2 (cytochrome P450 family 1 subfamily A member 2)
- MT-CO2 (mitochondrially encoded cytochrome c oxidase II)
- CYP3A4 (cytochrome P450 family 3 subfamily A member 4)
- PTGS1 (prostaglandin-endoperoxide synthase 1)

Gene list: mechanism of acetaminophen activity and toxicity
Link: http://cgap.nci.nih.gov/Pathways/BioCarta/h_AcetaminophenPathway
